positive regulation of autophagic cell death
Rattus norvegicus, Gene Ontology annotations

Any process that activates or increases the frequency, rate or extent of autophagic cell death.

Identifier: GO:1904094
Synonyms: positive regulation of programmed cell death by macroautophagy; up regulation of autophagic cell death; up regulation of programmed cell death by macroautophagy; up-regulation of autophagic cell death; up-regulation of programmed cell death by macroautophagy; upregulation of autophagic cell death
Parent terms: is a positive regulation of programmed cell death; is a regulation of autophagic cell death
Regulates: positively regulates autophagic cell death
Aspect: biological process
Evidence codes: ISO sequence orthology

Genes annotated directly (1):
- Dapk1 (death associated protein kinase 1): involved in, ISO
